Organism: Homo sapiens
Source: Harmonizome dataset Pathway Commons Protein-Protein Interactions
Set type: interacting protein
Association: protein-protein associations from low-throughput or high-throughput protein-protein interaction data
Measurement: association by data aggregation

Genes (136):
ABI1, AGER, APBB1, ARAP1, ARHGAP12, ARHGAP20, ASAP1, ASAP2, BCR, BTK, CBL, CBLB, CD2AP, CSK, CSRP1, CTTN, CYFIP2, DIAPH1, DNM1, DNM2, DNM3, DNMBP, DOCK4, DOCK5, EGFR,
EIF4A3, ELMO2, ENAH, EPS15L1, ERRFI1, EVL, FAU, FGD6, FRS2, GAB1, GAB2, GAREM1, GAREM2, GIT1, GRB2, HACD3, HGS, HNRNPDL, HUNK, IGF2BP1, INPP5D, INPP5J, INPP5K, INPPL1, IRS1,
IRS2, IRS4, ITSN2, KHDRBS1, KIRREL1, MAP4K3, MAP4K5, MYCBP, NCK2, NCKAP1, NISCH, ODR4, PFN1, PIK3AP1, PIK3C2A, PIK3C2B, PIK3C2G, PIK3CA, PIK3CB, PIK3CD, PIK3CG, PIK3R1, PIK3R2, PIK3R3, PIK3R5,
PIK3R6, PIP4K2A, PIP4K2B, PIP5K1A, PIP5K1B, PIP5K1C, PLCG1, PPM1B, PPP1CA, PPP1CC, PPP5C, PSTPIP2, PTK2, PTPN11, PTPN12, PTPN18, PTPRJ, RADIL, RBBP6, SH2D5, SH3KBP1, SH3PXD2A, SH3PXD2B, SHC1, SIRPA,
SLAIN2, SLC25A13, SLC25A5, SLC25A6, SLC4A1AP, SNX18, SOS1, SOS2, SPINDOC, STAMBP, SYNJ1, TAB1, TCERG1, TEC, TSG101, TTYH2, TXLNG, VASP, VAV3, WAS, WASF2, WASL, WDR44, WDR6, WDR77,
WIPF1, WIPF3, WWOX, YWHAB, YWHAE, YWHAG, YWHAH, YWHAQ, YWHAZ, ZFAND5, ZNF830

Gene set: WIPF2
WAS/WASL interacting protein family, member 2. This gene encodes a WASP interacting protein (WIP)-related protein. It has been shown that this protein has a role in the WASP-mediated organization of the actin cytoskeleton and that this protein is a potential link between the activated platelet-derived growth factor receptor and the actin polymerization machinery. [provided by RefSeq, Jul 2008] (NCBI Entrez Gene Database, 147179)
Link: http://www.ncbi.nlm.nih.gov/gene/147179
